Relations of Homo sapiens OR6M1 in curated interaction databases, through Pathway Commons

OR6M1 interacts with HERC3 (BioGRID) [PMID 33961781]; MINDY1 (BioGRID) [PMID 33961781]; NPLOC4 (BioGRID) [PMID 33961781]; RHBDD1 (BioGRID) [PMID 33961781]; RPSA2 (BioGRID) [PMID 33961781]; ZFAND2B (BioGRID) [PMID 33961781].